Megacystis-microcolon-intestinal hypoperistalsis syndrome ORPHA:2241
Homo sapiens, Enrichr library Orphanet Augmented 2021

Set type: genes associated with a disease
Resource: http://www.orphadata.org/

Genes (101):
- ABCA8 (ATP binding cassette subfamily A member 8)
- ABI3BP (ABI family member 3 binding protein)
- ACTA2 (actin alpha 2, smooth muscle)
- ACTG2 (actin gamma 2, smooth muscle)
- ADAM33 (ADAM metallopeptidase domain 33)
- ADAMTS2 (ADAM metallopeptidase with thrombospondin type 1 motif 2)
- ADAMTS5 (ADAM metallopeptidase with thrombospondin type 1 motif 5)
- ADGRF5 (adhesion G protein-coupled receptor F5)
- ADGRL4 (adhesion G protein-coupled receptor L4)
- ADH1B (alcohol dehydrogenase 1B (class I), beta polypeptide)
- ANGPTL2 (angiopoietin like 2)
- AQP1 (aquaporin 1 (Colton blood group))
- ASPN (asporin)
- BGN (biglycan)
- C1QTNF5 (C1q and TNF related 5)
- C1QTNF7 (C1q and TNF related 7)
- C1R (complement C1r)
- C1S (complement C1s)
- C7 (complement C7)
- CALD1 (caldesmon 1)
- CCDC80 (coiled-coil domain containing 80)
- CCL21 (C-C motif chemokine ligand 21)
- CCN4 (cellular communication network factor 4)
- CDH11 (cadherin 11)
- CLEC14A (C-type lectin domain containing 14A)
- CNN1 (calponin 1)
- COL14A1 (collagen type XIV alpha 1 chain)
- COL15A1 (collagen type XV alpha 1 chain)
- COL16A1 (collagen type XVI alpha 1 chain)
- COL1A1 (collagen type I alpha 1 chain)
- COL1A2 (collagen type I alpha 2 chain)
- COL3A1 (collagen type III alpha 1 chain)
- COL6A3 (collagen type VI alpha 3 chain)
- CPXM2 (carboxypeptidase X, M14 family member 2)
- CRYAB (crystallin alpha B)
- CXCL12 (C-X-C motif chemokine ligand 12)
- DAAM2 (dishevelled associated activator of morphogenesis 2)
- DCN (decorin)
- DDR2 (discoidin domain receptor tyrosine kinase 2)
- DES (desmin)
- DPT (dermatopontin)
- ECM2 (extracellular matrix protein 2)
- EDNRA (endothelin receptor type A)
- ELN (elastin)
- FBN1 (fibrillin 1)
- FHL5 (four and a half LIM domains 5)
- FIBIN (fin bud initiation factor homolog)
- FMOD (fibromodulin)
- FNDC1 (fibronectin type III domain containing 1)
- FRZB (frizzled related protein)
- HSPB6 (heat shock protein family B (small) member 6)
- IGFBP5 (insulin like growth factor binding protein 5)
- IRAG1 (inositol 1,4,5-triphosphate receptor associated 1)
- ISLR (immunoglobulin superfamily containing leucine rich repeat)
- ITGA8 (integrin subunit alpha 8)
- ITIH5 (inter-alpha-trypsin inhibitor heavy chain 5)
- KIAA1755 (KIAA1755)
- LAMA2 (laminin subunit alpha 2)
- LAMA4 (laminin subunit alpha 4)
- LDB2 (LIM domain binding 2)
- LMOD1 (leiomodin 1)
- LUM (lumican)
- MEDAG (mesenteric estrogen dependent adipogenesis)
- MFAP4 (microfibril associated protein 4)
- MGP (matrix Gla protein)
- MRGPRF (MAS related GPR family member F)
- MXRA5 (matrix remodeling associated 5)
- MYH11 (myosin heavy chain 11)
- MYLK (myosin light chain kinase)
- MYOCD (myocardin)
- OLFML1 (olfactomedin like 1)
- PAMR1 (peptidase domain containing associated with muscle regeneration 1)
- PCDH18 (protocadherin 18)
- PDGFRA (platelet derived growth factor receptor alpha)
- PDGFRB (platelet derived growth factor receptor beta)
- PDZRN3 (PDZ domain containing ring finger 3)
- PLN (phospholamban)
- PODN (podocan)
- POSTN (periostin)
- PRELP (proline and arginine rich end leucine rich repeat protein)
- PRKG1 (protein kinase cGMP-dependent 1)
- PRRX1 (paired related homeobox 1)
- RASL12 (RAS like family 12)
- RHOJ (ras homolog family member J)
- SEMA5A (semaphorin 5A)
- SGCD (sarcoglycan delta)
- SLIT3 (slit guidance ligand 3)
- SOD3 (superoxide dismutase 3)
- SPARCL1 (SPARC like 1)
- SSC5D (scavenger receptor cysteine rich family member with 5 domains)
- SULF1 (sulfatase 1)
- SVEP1 (sushi, von Willebrand factor type A, EGF and pentraxin domain containing 1)
- SYNPO2 (synaptopodin 2)
- TAGLN (transgelin)
- TCF21 (transcription factor 21)
- TEK (TEK receptor tyrosine kinase)
- THBS2 (thrombospondin 2)
- THY1 (Thy-1 cell surface antigen)
- TNS1 (tensin 1)
- TPM1 (tropomyosin 1)
- VSTM4 (V-set and transmembrane domain containing 4)
